# dopamine receptor signaling pathway (GO:0007212)

Organism: Caenorhabditis elegans
Source: WormEnrichr library GO Biological Process AutoRIF
Set type: genes linked to the term through PubMed papers that mention both

Genes (61):
- aat-1 (Large neutral amino acids transporter small subunit 1)
- ast-1 (Transcription factor ast-1)
- avr-14 (Ig-like domain-containing protein;Neurotransmitter-gated ion-channel ligand-binding domain-containing protein)
- bas-1 (Aromatic-L-amino-acid decarboxylase)
- cat-4 (GTP cyclohydrolase 1)
- daf-16 (Forkhead box protein O)
- daf-2 (Insulin-like receptor subunit beta;Protein kinase domain-containing protein;receptor protein-tyrosine kinase)
- dat-1 (Sodium-dependent dopamine transporter)
- dbl-1 (Protein dbl-1)
- djr-1.2 (Glutathione-independent glyoxalase DJR-1.2)
- dmd-3 (Doublesex- and mab-3-related transcription factor dmd-3)
- dop-1 (Dopamine receptor 1)
- dop-2 (Dopamine receptor 2)
- dop-3 (Dopamine receptor 3)
- dop-4 (Dopamine receptor 4)
- eat-16 (RGS domain-containing protein;Regulator of G-protein signaling 7)
- eat-4 (Major facilitator superfamily (MFS) profile domain-containing protein;putative vesicular glutamate transporter eat-4)
- egl-1 (Programmed cell death activator egl-1)
- egl-10 (Regulator of G-protein signaling egl-10)
- egl-30 (Guanine nucleotide-binding protein subunit alpha)
- egl-5 (Homeobox protein egl-5)
- eri-1 (3'-5' exonuclease eri-1)
- F46C5.9 (WD_REPEATS_REGION domain-containing protein)
- flp-1 (SQPNFLRF-amide)
- glr-1 (Glutamate receptor 1)
- glr-2 (Glutamate receptor 2)
- goa-1 (Guanine nucleotide-binding protein G(o) subunit alpha)
- gpa-14 (Guanine nucleotide-binding protein alpha-14 subunit)
- gpa-7 (Guanine nucleotide-binding protein alpha-7 subunit)
- grk-1 (G protein-coupled receptor kinase 1)
- grk-2 (G protein-coupled receptor kinase 2)
- hlh-17 (Helix-loop-helix protein 17)
- ida-1 (Receptor-type tyrosine-protein phosphatase-like ida-1)
- jun-1 (BZIP domain-containing protein;Transcription factor jun-1)
- lgc-55 (Ligand-Gated ion Channel)
- mab-23 (DM domain-containing protein mab-23)
- mab-3 (Protein male abnormal 3)
- mod-1 (Serotonin-gated chloride channel mod-1)
- mod-5 (Transporter)
- mrp-1 (ABC-type glutathione-S-conjugate transporter)
- nca-2 (Ion transport domain-containing protein)
- nlp-12 (Neuropeptide-Like Protein)
- nmr-1 (LITAF domain-containing protein)
- nmr-2 (Ionotropic glutamate receptor C-terminal domain-containing protein;PBPe domain-containing protein)
- pkc-1 (Protein kinase C;Protein kinase C-like 1B)
- pmk-1 (Mitogen-activated protein kinase pmk-1)
- rgs-3 (RGS domain-containing protein;Regulator of G-protein signaling rgs-3)
- rho-1 (Ras-like GTP-binding protein rhoA)
- rsbp-1 (Abi_C domain-containing protein)
- ser-1 (G-protein coupled receptors family 1 profile domain-containing protein)
- ser-4 (G-protein coupled receptors family 1 profile domain-containing protein)
- ser-7 (G-protein coupled receptors family 1 profile domain-containing protein)
- swip-10 (Metallo-beta-lactamase domain-containing protein 1)
- tph-1 (Biopterin-dependent aromatic amino acid hydroxylase family profile domain-containing protein)
- unc-13 (Phorbol ester/diacylglycerol-binding protein unc-13;Protein kinase C)
- unc-43 (Calcium/calmodulin-dependent protein kinase II association-domain domain-containing protein;Calcium/calmodulin-dependent protein kinase type II)
- unc-7 (Innexin;Innexin unc-7)
- unc-77 (Sodium leak channel NALCN)
- unc-8 (Degenerin unc-8)
- vglu-2 (Major facilitator superfamily (MFS) profile domain-containing protein)
- vglu-3 (putative vesicular glutamate transporter vglu-3)
